RESF1 (Homo sapiens): relations recorded in curated interaction databases

RESF1 interacts with ADGRG2 (HPRD) [PMID 15174051]; ADRA1B (HPRD) [PMID 15174051]; AGA (HPRD) [PMID 15174051]; AHSG (HPRD) [PMID 15174051]; ALB (IntAct/HPRD) [PMID 15174051]; AMPD3 (HPRD) [PMID 15174051]; AP1M1 (HPRD) [PMID 15174051]; AP4E1 (HPRD) [PMID 15174051]; APOA1 (HPRD) [PMID 15174051]; APOA2 (HPRD) [PMID 15174051]; APOA4 (HPRD) [PMID 15174051]; APOC1 (HPRD) [PMID 15174051]; APOC2 (HPRD) [PMID 15174051]; APOC3 (HPRD) [PMID 15174051]; APOE (HPRD) [PMID 15174051]; ATM (HPRD) [PMID 15174051]; BBC3 (HPRD) [PMID 15174051]; BECN1 (IntAct) [PMID 22028648]; CABLES1 (HPRD) [PMID 15174051]; CALM1 (BioGRID) [PMID 33961781]; CALM2 (BioGRID) [PMID 33961781]; CALM3 (BioGRID) [PMID 33961781]; CALML3 (BioGRID) [PMID 33961781]; CAMTA1 (HPRD) [PMID 15174051]; CDC45 (HPRD) [PMID 15174051].
RESF1 interacts with CDCP1 (HPRD) [PMID 15174051]; CEP44 (HPRD) [PMID 15174051]; CFB (HPRD) [PMID 15174051]; CFD (HPRD) [PMID 15174051]; CFH (HPRD) [PMID 15174051]; CHKB (HPRD) [PMID 15174051]; CLCA2 (HPRD) [PMID 15174051]; CNOT1 (HPRD) [PMID 15174051]; CRB1 (HPRD) [PMID 15174051]; CROT (HPRD) [PMID 15174051]; CST3 (HPRD) [PMID 15174051]; CTBP1 (IntAct) [PMID 35016035]; CTSL (HPRD) [PMID 15174051]; DCD (HPRD) [PMID 15174051]; DERL1 (HPRD) [PMID 15174051]; DGKG (HPRD) [PMID 15174051]; DICER1 (HPRD) [PMID 15174051]; DMD (HPRD) [PMID 15174051]; ERG (IntAct/BioGRID) [PMID 35140242]; EXOC1 (IntAct/BioGRID) [PMID 17043677, 31413325]; F2 (HPRD) [PMID 15174051]; F7 (HPRD) [PMID 15174051]; FGA (HPRD) [PMID 15174051]; FHIP1B (IntAct) [PMID 34882091]; FN1 (HPRD) [PMID 15174051].
RESF1 interacts with GABARAP (IntAct) [PMID 37219487]; GABARAPL1 (IntAct) [PMID 37219487]; GABARAPL2 (IntAct) [PMID 37219487]; GABBR1 (HPRD) [PMID 15174051]; GARIN5B (HPRD) [PMID 15174051]; GCN1 (HPRD) [PMID 15174051]; GFAP (HPRD) [PMID 15174051]; GJC2 (HPRD) [PMID 15174051]; GRAP2 (HPRD) [PMID 15174051]; GSN (HPRD) [PMID 15174051]; HP (HPRD) [PMID 15174051]; HPX (HPRD) [PMID 15174051]; IGDCC4 (HPRD) [PMID 15174051]; IGHG1 (HPRD) [PMID 15174051]; IGKC (HPRD) [PMID 15174051]; ITGA2 (HPRD) [PMID 15174051]; ITGB5 (HPRD) [PMID 15174051]; ITIH1 (HPRD) [PMID 15174051]; JARID2 (HPRD) [PMID 15174051]; KCNMA1 (HPRD) [PMID 15174051]; KDM1A (BioGRID) [PMID 34709266]; KLK3 (HPRD) [PMID 15174051]; KRT1 (HPRD) [PMID 15174051]; KRT10 (HPRD) [PMID 15174051]; KRT13 (HPRD) [PMID 15174051].
RESF1 interacts with KRT14 (HPRD) [PMID 15174051]; KRT16 (HPRD) [PMID 15174051]; KRT36 (IntAct/BioGRID) [PMID 32296183]; KRT5 (HPRD) [PMID 15174051]; KRT6A (HPRD) [PMID 15174051]; KRT6B (HPRD) [PMID 15174051]; KRT86 (IntAct/BioGRID) [PMID 32296183]; KRT9 (HPRD) [PMID 15174051]; LAT (HPRD) [PMID 15174051]; LDB3 (HPRD) [PMID 15174051]; MDM2 (BioGRID) [PMID 24124579]; MIA2 (HPRD) [PMID 15174051]; MYL4 (HPRD) [PMID 15174051]; NANOG (BioGRID) [PMID 26687479]; NCOA3 (HPRD) [PMID 15174051]; NLRC4 (HPRD) [PMID 15174051]; NPHS1 (HPRD) [PMID 15174051]; NUP43 (BioGRID) [PMID 26912792]; OBSL1 (HPRD) [PMID 15174051]; OR2T6 (HPRD) [PMID 15174051]; OR3A2 (HPRD) [PMID 15174051]; OR8D2 (HPRD) [PMID 15174051]; PALB2 (HPRD) [PMID 15174051]; PCDH1 (HPRD) [PMID 15174051]; PCED1B (HPRD) [PMID 15174051].
RESF1 interacts with PDE4B (HPRD) [PMID 15174051]; PDZRN4 (HPRD) [PMID 15174051]; PEG3 (HPRD) [PMID 15174051]; PF4V1 (HPRD) [PMID 15174051]; PHF21A (BioGRID) [PMID 34709266]; PLA2G4F (HPRD) [PMID 15174051]; PLAG1 (HPRD) [PMID 15174051]; POU6F2 (HPRD) [PMID 15174051]; PPBP (HPRD) [PMID 15174051]; PRG4 (HPRD) [PMID 15174051]; PRSS3 (HPRD) [PMID 15174051]; QTRT2 (HPRD) [PMID 15174051]; RANBP2 (HPRD) [PMID 15174051]; RANBP3 (HPRD) [PMID 15174051]; RCOR1 (BioGRID) [PMID 34709266]; RECQL4 (BioGRID) [PMID 29229926]; RLF (HPRD) [PMID 15174051]; RYR2 (HPRD) [PMID 15174051]; S100A2 (BioGRID) [PMID 33961781]; S100B (BioGRID) [PMID 33961781]; SACS (HPRD) [PMID 15174051]; SCAF1 (HPRD) [PMID 15174051]; SCN5A (HPRD) [PMID 15174051]; SEC61B (HPRD) [PMID 15174051]; SEMA6C (HPRD) [PMID 15174051].
RESF1 interacts with SERPING1 (HPRD) [PMID 15174051]; SETX (HPRD) [PMID 15174051]; SGO2 (HPRD) [PMID 15174051]; SH3BP5 (HPRD) [PMID 15174051]; SLA2 (HPRD) [PMID 15174051]; SLC1A5 (HPRD) [PMID 15174051]; SLC25A13 (HPRD) [PMID 15174051]; SLC9A8 (HPRD) [PMID 15174051]; SLX4 (BioGRID) [PMID 37071664]; SORBS3 (HPRD) [PMID 15174051]; SOX7 (IntAct) [PMID 35016035]; SPAST (HPRD) [PMID 15174051]; SPATA31A7 (HPRD) [PMID 15174051]; SRF (IntAct) [PMID 35016035]; ST13 (HPRD) [PMID 15174051]; TBC1D4 (IntAct/HPRD) [PMID 12421765, 14681467]; THRAP3 (HPRD) [PMID 15174051]; TIAM1 (HPRD) [PMID 15174051]; TIPARP (BioGRID) [PMID 35439318]; TLN2 (HPRD) [PMID 15174051]; TMEM115 (HPRD) [PMID 15174051]; TOP2A (IntAct/BioGRID) [PMID 30021884]; TP53 (BioGRID) [PMID 34795231]; TRAPPC11 (HPRD) [PMID 15174051]; TRIM33 (BioGRID) [PMID 31753913].
RESF1 interacts with TSC22D1 (HPRD) [PMID 15174051]; TTN (HPRD) [PMID 15174051]; TTPAL (HPRD) [PMID 15174051]; TTR (HPRD) [PMID 15174051]; VIM (IntAct/BioGRID) [PMID 30021884]; YWHAH (IntAct/BioGRID) [PMID 36931259]; ZMYM2 (BioGRID) [PMID 32891193]; ZNF232 (HPRD) [PMID 15174051]; ZNF292 (HPRD) [PMID 15174051].